GO term: cholesterol binding
Species: Xenopus tropicalis
Database: Gene Ontology annotations
Description: Binding to cholesterol (cholest-5-en-3-beta-ol); the principal sterol of vertebrates and the precursor of many steroids, including bile acids and steroid hormones.
Identifier: GO:0015485
Parent terms: is a sterol binding; is a alcohol binding
Aspect: molecular function
Evidence codes: IBA biological aspect of ancestor; IEA electronic annotation; ISS sequence or structural similarity

Genes annotated directly (2):
- LOC116412463 (steroidogenic acute regulatory protein-like): enables, IEA
- tmem97 (transmembrane protein 97): enables, ISS

Genes annotated directly: enables, IEA; IBA (4):
LOC101733674, star, stard3, stard4

Genes annotated directly: enables, IBA (21):
cetp erlin1 gramd1a gramd1b gramd1c LOC101730739 npc1 npc1l1 npc2 osbp2 osbpl10 osbpl1a osbpl2 osbpl3 osbpl6 osbpl8 soat1 soat2 stard3nl stard5 tmem221
